HSD17B7P2 (Homo sapiens): relations recorded in curated interaction databases

HSD17B7P2 interacts with ASCC3 (BioGRID) [PMID 33961781]; BRCA2 (BioGRID) [PMID 33961781]; DENND4A (BioGRID) [PMID 33961781]; E2F7 (BioGRID) [PMID 33961781]; EME1 (BioGRID) [PMID 33961781]; HNRNPL (BioGRID) [PMID 28611215]; KDM5C (BioGRID) [PMID 33961781]; KIAA0232 (BioGRID) [PMID 33961781]; MCM8 (BioGRID) [PMID 33961781]; N4BP2L2 (BioGRID) [PMID 33961781]; PLEKHA4 (BioGRID) [PMID 31091453]; POTEF (BioGRID) [PMID 33961781]; SIPA1L2 (BioGRID) [PMID 33961781]; TBL1X (BioGRID) [PMID 33961781]; TERF2 (BioGRID) [PMID 33961781]; TTC3 (BioGRID) [PMID 33961781]; USP54 (BioGRID) [PMID 33961781]; WDR59 (BioGRID) [PMID 33961781]; ZNF318 (BioGRID) [PMID 33961781]; ZNF507 (BioGRID) [PMID 33961781].